Factor: Nfe2l2 (nuclear factor, erythroid derived 2, like 2)
Organism: Mus musculus
Source: ChIP-Atlas target genes
Method: ChIP-seq peaks within 1 kb of the transcription start site, averaged over public experiments; at most 1,000 genes are listed

Genes ranked by mean peak score (1000):
Ftl1, Txnrd1, Txn1, Srxn1, Ubc, Ikbkg, Taldo1, Aox1, Nqo1, Lrp8, Prdx1, Brd2, Chpf2, Ankrd55, Cbr3, Gsta13, Gsta1, Tbcel, Gbe1, Srsf2, Mfsd11, Gclm, Gsr, Me1, Adrm1,
Sspn, Osgin1, Gsta5, Keap1, Ptges3, Gsta2, Tedc2, Abcb6, Cox20, Mgst1, Cxcl5, Pir, Trim16, Spta1, Ddit4l, Tmc8, Zscan21, Zscan12, Slc25a45, Numbl, Stx4a, Slc7a11, Atf1, Sod1, Tmc6,
Slc20a1, Acyp2, Nes, Tinf2, Gsta4, Fgfbp1, Pacsin2, Tmem209, Ssmem1, Ypel5, Psmd5, Mideas, Dst, Bend6, Pafah2, Crem, Rheb, Ifi204, Gsta3, Cyp1a1, Cwc22, Mpp4, Kmt2d, Ccnt1, Tmt1a,
Fosl1, Cdk14, Lamc1, Eef1a2, Abcf3, Fmn1, Btbd9, Stk40, Oasl1, Plaa, Lsp1, Psmd7, Txnl1, Ap1g1, Zfp874b, Asmt, Srp19, Cltc, Lix1, Rhog, Metap1d, Impact, Shroom2, Zbtb21, Ptchd4,
Ube2f, Lrrfip2, Spata45, Rrp1, Coq8b, Eif5, Esd, Arih1, Rap2a, Sphk2, Rpl18, Cxcl10, Man1b1, Faf1, Ywhag, Sqstm1, Abhd4, Calr3, Cdk11b, Gga1, Psmd1, Sord, Gcnt2, Rhbdd3, Ewsr1,
Fbxo2, Snx10, Atf6, Psmb6, Ino80, Vipas39, Ahsa1, Fbxo44, Rtn4, Rcan1, Ubb, Dynlt1b, Cd151, Mapk9, Slc22a4, Srd5a3, Thrb, Psmd3, Gabarapl1, Aasdh, Mvk, Mmab, Dynlt2a2, Dynlt2a3, Zfpl1,
Cdca5, Clcn3, Synpo, Nfe2l2, Hspa4, Blcap, Commd1, Akr1b1, Ppig, Tcte3, Braf, Pole3, 4933430I17Rik, Vcp, Lpin3, Rmc1, Sec14l1, Psma3, Zrsr2-ps1, Bach1, Entpd5, Homer1, Smim3, Prcc, Taf7,
Clcf1, Brinp3, Hsp90ab1, Ssu72, Fitm2, Slc39a4, Magohb, E2f6, Aspscr1, Tfip11, Ufl1, Ermard, Leng8, Klc1, Tubb4b, Map1a, Ermardl1, Psmb3, Rnf115, Polr3c, Smg5, Ilrun, Slc3a2, Ranbp2, Atosa,
Zscan22, Mafg, Med20, Gm20517, Bysl, Fam107b, Zwint, Nup214, Ermardl2, Dph5, Sh3bp2, Tmem250, Polr1has, Polr1h, Uchl1, Heca, Aldoa, Eif4ebp1, Ing4, Fgd4, Rpl27, Sv2b, Pmp22, Lrrc59, Zfp418,
Itgb1, Loxl1, Med31, 4930563E22Rik, Tomm20, Foxp1, Phkb, Itfg1, Rnf44, Tmub2, Timm13, Blmh, Afg3l2, Rex1bd, Dynlt1f, Dynlt1c, Zfand2a, Psmb2, Tnpo1, Slc35e1, Guk1, Ddx49, Cope, Clptm1, Zfp869,
Serpinb9, Zfand5, Zgrf1, Larp7, Fam13a, Esyt2, 9430015G10Rik, Zfp729a, Tfec, Rnf166, Ctu2, Procr, Snrpc, Ap2m1, Srrd, Hps4, Rbm18, Mrrf, Ncbp3, Nploc4, Herpud2, Bod1, Vdac1, Ankmy1, Oser1,
Dusp18, 4921536K21Rik, Usp5, Dguok, Alkbh5, Chmp6, Srsf11, Nacc2, Gapdh, Gadd45g, Flot1, Rpl5, Dido1, Josd2, Cstf3, Tmem115, Dstn, Ints13, Fgfr1op2, Ube2j2, Xtbd1, Fam219a, Dnai1, Ndufa5, Asb15,
Lrrc40, Hrh1, Med6, Flywch1, Usp48, Hspb3, Mmachc, Ccdc163, Tnrc6a, Sfxn4, Unk, Casp12, Tmed2, Mocos, Ell2, Nek1, Slc38a7, Map3k7cl, Syt11, Ddx23, Ift46, Ralgapa1, Fyco1, Rpl9, Lias,
Eprs1, Layn, Chmp4b, Dhx8, Kbtbd7, Hmox1, Ark2n, Birc6, Adgra1, Dap, Elmo2, Prl6a1, Pprc1, Angpt4, Psma1, Ncln, Ankrd13c, Clpb, Rpl22, Ppp6c, Il6, Ap4e1, Rnf113a2, Nsfl1c, Pcbp2,
Mt2, Rrm1, Mdc1, Pde4b, Hvcn1, Dnajc11, Timm10, Phf12, Kmt5a, Bloc1s4, Napa, C1qbp, Htra2, Oxsm, Wdr70, Rbks, Babam2, Ints1, Napb, Gtf2h3, Eif2b1, Psmd14, Nudt11, Vdac3, Nop53,
Wdr45b, Ubqln2, Ing3, Sfxn5, Dnajb2, Sf3b5, Nup133, Dhx33, Nudt10, Zfp931, Mrpl4, Gm4724, Gm2026, Gm2007, Gm14434, Gm14430, Gm14308, Slc22a12, Tpr, Odr4, Triap1, Tgif1, Gatc, Ttbk2, Acox2,
Phb1, Psmc2, Zbtb40, Aldh5a1, Shc1, Clasp1, Pskh1, Anxa7, Nudt13, Garin5a, Emc10, Calcoco1, Zswim7, Ttc19, Opa3, Ifrd2, Fam168a, Mrpl12, Nudcd1, Eny2, Ampd3, Eif3d, Sall2, Psmc3, Psma2,
Mrpl32, Sde2, Gm14295, Banp, Polr2j, Il18bp, Ccdc190, Nuf2, Zfp426, Cops8, Piwil4, Tfpt, Prpf31, Ptprf, G3bp1, Dync1i2, Nup153, Dysf, Chd1, Atp5mc2, Ttc1, Cox7a2, Cipc, Elovl5, Slc9a1,
Psmd11, Ctdp1, 2210418O10Rik, Eloc, Cdadc1, Ss18l1, Psma7, Nars1, Smpdl3a, Mtmr10, Vps37b, Tjp2, Zbtb37, Slc25a3, H6pd, Atg101, Ttll5, Ppcdc, Erg28, Unc50, Coa5, Clip1, Daam1, Cwc25, Gm14296,
Dus1l, Atmin, Fam133b, Gosr2, Nedd8, Gmpr2, Ndufv1, Rad23b, Sympk, Foxa3, Dnmt3l, Pigg, Gm2004, Mtmr6, Saraf, Them6, Snx17, Eif2b4, Ric8b, Arhgef1, Atp5po, Prr7, Lekr1, Cdk16, Maco1,
Xpot, Tpp2, Snrpd1, Treml4, Med4, Ciao3, Stk38l, Rpl34-ps1, Rpl34, Smim12, Nrdc, Xab2, Rpp38, Pet100, BC003965, Opa1, Commd9, Gtpbp4, Pnkd, Aamp, Rbm25, Polq, Map2k7, Dnajb6, Lpo,
Vps18, Dcp1a, Sipa1l1, Mtf2, Cyp7b1, Prpf18, Rad23a, Krr1, Rit1, Anapc10, Abce1, Txlnb, Ube4a, Dnajc30, Bud23, Isy1, Cdca3, Birc2, Ddx20, Trex1, Crygs, Tmem101, Ddx46, Mrpl1, Gm6710,
Gm14391, Gm14325, Rangap1, Slc35b4, Rps20, Atg5, Cpeb2, Cdc42se1, Bcap31, Dus4l, Cog5, Ddx18, Polr1f, Lsm4, Bloc1s1, Tex14, Spink10, Fbxo38, Trim54, Pex12, Invs, Erp44, Aars2, Ptp4a1, Lyrm4,
Fars2, Cep120, Smarcd1, Usp36, Phldb1, Sec24d, Uchl5, Ro60, Nop14, Grk4, Fdxr, Sirt6, Ankrd24, Adprs, Ttc41, Dnajb9, Tmem41b, Kif18a, Nsun6, Arl5b, Rps14, Vps28, Cdiptos, Cdipt, Elp1,
Abitram, Ccer2, Ets1, Gtf2a1, Gspt1, Ube2z, H4c1, Rptor, Arl14ep, Rpl21, Nus1, Pvalb, Zmynd8, Rbl2, Api5, Gtpbp2, Epg5, Dgat1, Mmut, Cenpq, Tfap4, M6pr, Mynn, Gm14322, Arhgap23,
Arl8a, Rab29, Dffb, Cep104, Ormdl3, Gosr1, Dnlz, Nub1, Polr3a, Tbl3, Nme1, Tmem39a, Gins2, Fancd2, Emc3, Nudt12, Odc1, Tmem140, Tchp, Nsmce3, Vcpip1, Usp14, Prpf19, Med27, Klhl12,
Mrps2, Rad51c, Ift172, Sf3a3, Ssna1, Anapc2, Hsf3, Heph, Psmd12, Zfp113, Lrrk1, BC005537, Arid5a, Rasa2, Usp38, Wdr75, Bod1l, Xrn1, Psmc4, Clptm1l, Ttll7, Wdr36, BC031181, Ubr4, Spty2d1,
Ibtk, Etv5, Arhgap24, H3c1, Mrpl39, Trmt2a, Ranbp1, Nek4, Zcwpw2, Azi2, Emc7, Vim, Zfp566, Capn15, Lrrc57, Haus2, Gm13290, Gm13289, Gm13285, Als2, Sar1a, Ube2i, Tmem43, Chchd4, Gm14305,
Yipf2, Timm29, Gm14326, Ppan, Eif3g, Wbp2, Rpl26, Mterf1a, Pak1ip1, Nelfa, Rpl36, Pop4, Uspl1, Txnl4b, Dhx38, Mpp7, Mettl25, Ccdc59, Poc5, Zer1, Hjurp, A730008H23Rik, Mars1, Tomm22, Mt3,
Asb6, Ankrd11, Nsmce4a, Nomo1, Dmp1, Zfp945, Cycs, Scrib, Dcaf10, Sharpin, Maf1, Psmd6, Ndufb5, Mrpl47, Fbxw2, Rabac1, Otud6b, Ptprn, Csnk1g2, Rlf, Kif2c, Gm829, Zfp668, Ccdc69, Adgrf2,
Eif3e, Zfp189, Sytl2, Mrpl50, Mllt11, Midn, Sugt1, Npcd, Cbx6, Gstp1, Slc39a13, Traf6, Rps3a1, Lmbrd1, Rab5if, Mrpl44, Morf4l1, Frmd4a, Cyp2t4, Arl8b, Crybg1, Hibch, Nip7, Cog8, P2rx6,
Lrrc74b, Zfp87, Hgs, Arl16, Rpl24, Dus2, Ddx28, Gfm1, Chd1l, Lrrc49, Eif4a3, Top2a, H3c6, Cyp1b1, Ndufa10, Mrpl2, Klc4, Ap2b1, Slc17a8, Zkscan1, Zfyve1, Katnal1, Qtrt2, Ccdc191, Crebl2,
Trp53rkb, Atf6b, Cenpu, Dipk1c, Srp68, Btrc, Rbpj, Ptn, Kat7, Hfe, Brwd1, Zfp608, Rhot1, Ctsd, Psph, Cct6a, Gorasp2, Sbno2, Coq10b, Ammecr1l, Dhx16, Cfap46, Cpsf1, Rab11b, Mrpl30,
Mitd1, Prepl, Psma5, Mapkapk5, Tbk1, Wdfy2, Lypla2, Pierce2, Ccpg1, Fetub, Prune1, Mindy1, Gins3, Senp2, Megf8, Canx, Tab1, Trim37, Tmem167b, N4bp2l2, Abcf2, Utp3, Tbpl1, Taco1, Ppil4,
Galnt11, Nkiras2, Ncaph2, Lmf2, Psma4, AY074887, Prob1, Ints4, Nudt18, Rassf8, Zcchc4, Spag4, Gpank1, Csnk2b, Kif1a, Eps15, Fam149b, Ecd, Rpp14, Htd2, Ints9, Hmbox1, Lrrc14b, Pgap2, Nup98,
Armc1, Nwd1, Atp5f1d, Map1lc3a, Dmac1, Shcbp1, Tubgcp6, Rint1, Gatb, Mast2, Tatdn1, Ndufb9, Pfdn5, Cdc45, Gm14410, Noc4l, Ddx51, Mff, Dhx30, Rbm27, Dnttip2, Tssc4, Eif1ax, Zfp933, Tbc1d22a,
Mfn2, Pradc1, Nup42, Cct7, C87436, Ubap1, Haus6, Ctu1, Sirt2, Nfkbib, Zc3h13, Psmd4, Nudt15, Tmem198, Chpf, Mtres1, Snw1, Dpf2, Rpp30, Slc35b2, Pafah1b1, Atp6v0a1, Ubqln1, Myl6b, Dffa,
Trap1, Rbm17, Vwa7, Ttc5, Ncbp2, Ncbp2as2, Hdac7, Ddhd1, Rplp0, Get1, Smarcal1, Sf3b2, Rbsn, Usp2, Snrpe, Ccp110, Calm3, Riok2, Ddx42, Ccdc47, Cnot10, Ssbp1, Lyset, Moap1, Kdm1a,
Togaram1, Klhl28, Pemt, Mettl25b, Isg20l2, Chordc1, Bicd2, Atp2b2, Zcchc8, Magoh, Atosb, Snx27, Kmt2a, Dclk1, Sh3bgrl2, Palb2, Dctn5, Rps17, Rab3gap2, Dennd6b, Mettl18, BC055324, Tut1, Tatdn3, Nsl1,
Kctd18, Hsp90b1, Fam50b, Htt, St7, Med23, Rpgrip1l, Fto, Secisbp2, St3gal2, Pomp, Zranb1, Defb10, Ankrd46, Diablo, Klhdc4, Isca1, Tob2, Nprl2, Cyb561d2, Ndufb7, Ythdf2, Hsph1, Mrpl21, Ighmbp2
